Nfatc1 (nuclear factor of activated T cells, cytoplasmic, calcineurin dependent 1)
Mus musculus, DoRothEA

Confidence scale: A (highest, curated) to E (lowest, predicted from motifs or co-expression)

Confidence C, positive mode of regulation (34):
Actb, Cars2, Cflar, Chd2, Cpne1, Creb5, Dst, Egr3, Fyn, Gpr183, Hivep2, Icam1, Ifng, Ikzf2, Il17a, Il2, Il5, Macf1, Mef2c, Naaladl2, Ncor2, Nedd9, Nfkb1, Phf19, Pias1,
Pip4k2a, Ptk2b, Rgs3, Smarca2, Stk38l, Tcf4, Tmem131l, Tnfaip3, Ubr5
